# PTEN (phosphatase and tensin homolog)

Organism: Homo sapiens
Source: LncTarD

Positively regulated targets (1):
- MALAT1 (metastasis associated lung adenocarcinoma transcript 1): Colon cancer, cell migration(-);cell invasion(-); Breast cancer, cell migration(-);cell invasion(-); PMID 29574704, 29739426
